Organism: Candida albicans SC5314
Source: Gene Ontology annotations
Aspect: biological process
Evidence codes: IEA electronic annotation

Genes annotated directly (1):
- CDC28 (cyclin-dependent serine/threonine-protein kinase): acts upstream of or within, IEA

GO term: regulation of cellular response to glucose starvation
Any process that modulates the frequency, rate or extent of cellular response to glucose starvation.
Identifier: GO:1904547
Parent terms: is a regulation of response to nutrient levels; is a regulation of cellular response to stress
Regulates: regulates cellular response to glucose starvation
